Curated Gene Ontology annotations of one organism
Evidence codes: EXP inferred from experiment

extracellular region (cellular component, GO:0005576)
- V5V893 (Conotoxin Fla16d): located in, EXP PMID:24126141

Organism: Conus flavidus
